dilated cardiomyopathy 1AA
Drosophila melanogaster, Alliance of Genome Resources disease annotations

A dilated cardiomyopathy that has material basis in mutation in the ACTN2 gene on chromosome 1q43.

Identifier: DOID:0110428
Synonyms: CARDIOMYOPATHY, DILATED, 1AA, WITH OR WITHOUT LEFT VENTRICULAR NONCOMPACTION; CMD1AA
Parent terms: is a autosomal dominant disease; is a dilated cardiomyopathy
Evidence codes: IEA electronic annotation

Associated genes (1):
- Actn (alpha actinin): implicated via orthology, IEA based on ACTN2 (Hsa)
